Organism: Rattus norvegicus
Source: Rat Genome Database disease ontology annotations
Evidence codes: ISO sequence orthology

Genes annotated directly (1):
- Pola1 (DNA polymerase alpha 1, catalytic subunit): ISO from CTD; ISO from OMIM; ISO from ClinVar PMID:17576681

Disease: X-linked reticulate pigmentary disorder
A pigmentation disease characterized by early onset of recurrent respiratory infections, failure to thrive resulting from inflammatory gastroenteritis or colitis, and reticular pigmentation abnormalities of the skin in hemizygous males and only pigmentary abnormalities along the lines of Blaschko in heterozygous females that has material basis in mutation in the POLA1 gene on chromosome Xp22.1-p21.3.
Identifier: DOID:0111834
Synonyms: familial cutaneous amyloidosis; Partington disease; PDR; Pigmentary disorder, reticulate, with systemic manifestations, X-linked; reticulate pigmentary disorder with systemic manifestations; X-linked reticulate pigmentary disorder with systemic manifestations
Parent terms: is a X-linked monogenic disease; is a pigmentation disease; is a Familial Amyloidosis; is a Genetic Skin Diseases
